Organism: Homo sapiens
Source: DisGeNET, all sources
Class: Finding

Score 0.1 to 0.3 (37):
- BAAT (bile acid-CoA:amino acid N-acyltransferase)
- CFTR (CF transmembrane conductance regulator)
- EPHX1 (epoxide hydrolase 1)
- HLA-DQA1 (major histocompatibility complex, class II, DQ alpha 1)
- HLA-DQB1 (major histocompatibility complex, class II, DQ beta 1)
- KCNJ11 (potassium inwardly rectifying channel subfamily J member 11)
- LBR (lamin B receptor)
- LIPA (lipase A, lysosomal acid type)
- PEX12 (peroxisomal biogenesis factor 12)
- PLAGL1 (PLAG1 like zinc finger 1)
- PNLIP (pancreatic lipase)
- PRSS1 (serine protease 1)
- PRSS2 (serine protease 2)
- SLC10A2 (solute carrier family 10 member 2)
- SPINK1 (serine peptidase inhibitor Kazal type 1)
- AKR1D1 (aldo-keto reductase family 1 member D1)
- SRP54 (signal recognition particle 54)
- ABCC8 (ATP binding cassette subfamily C member 8)
- ACOX2 (acyl-CoA oxidase 2)
- SLC7A7 (solute carrier family 7 member 7)
- TJP2 (tight junction protein 2)
- CYP7B1 (cytochrome P450 family 7 subfamily B member 1)
- EIF2AK3 (eukaryotic translation initiation factor 2 alpha kinase 3)
- CTRC (chymotrypsin C)
- SHPK (sedoheptulokinase)
- SBDS (SBDS ribosome maturation factor)
- SAR1B (secretion associated Ras related GTPase 1B)
- PTRH2 (peptidyl-tRNA hydrolase 2)
- HYMAI (hydatidiform mole associated and imprinted)
- EFL1 (elongation factor like GTPase 1)
- CLMP (CXADR like cell adhesion molecule)
- HSD3B7 (hydroxy-delta-5-steroid dehydrogenase, 3 beta- and steroid delta-isomerase 7)
- COX4I2 (cytochrome c oxidase subunit 4I2)
- ANTXR2 (ANTXR cell adhesion molecule 2)
- DNAJC21 (DnaJ heat shock protein family (Hsp40) member C21)
- PTF1A (pancreas associated transcription factor 1a)
- ZFP57 (ZFP57 zinc finger protein)

Disease: Steatorrhea
UMLS: C0038238
